BORC complex
Canis lupus familiaris, Gene Ontology annotations

A protein complex that is involved in positioning of the lysosome within the cytoplasm and which is composed of BLOC1S1, BLOC1S2, BORCS5, BORCS6, BORCS7, BORCS8, KXD1 and SNAPIN. The BORC complex recruits ARL8 at the cytosolic face of lysosomes and couples them to microtubule plus-end-directed kinesin motors.

Identifier: GO:0099078
Parent terms: is a intracellular protein-containing complex
Aspect: cellular component
Evidence codes: IBA biological aspect of ancestor; IEA electronic annotation

Genes annotated directly (3):
- BLOC1S2 (biogenesis of lysosomal organelles complex 1 subunit 2): part of, IBA; IEA
- BORCS6 (BLOC-1 related complex subunit 6): part of, IBA; IEA
- BORCS8 (BLOC-1 related complex subunit 8): part of, IBA; IEA

Genes annotated directly: part of, IEA (5):
KXD1, BLOC1S1, SNAPIN, BORCS5, A0A8I3S6M4
